Organism: Homo sapiens
Source: Enrichr library GO Cellular Component 2026
Set type: genes annotated to a Gene Ontology cellular component
Resource: http://www.geneontology.org/

Genes (44):
ACVR1 ACVR1B ACVR1C ACVR2A ACVR2B CAB39 CCNA2 CCNB2 CCNB3 CCND1 CCND2 CCND3 CCNF CCNG1 CCNG2 CCNI CCNI2 CCNJ CCNJL CCNO CCNP CDK1 CDK11A CDK11B CDK14
CDK15 CDK16 CDK17 CDK18 CDK2 CDK3 CDK4 CDK5 CDK6 CDK9 CDKN1A CKS1B CKS2 CNPPD1 PSG9 STRADA STRADB TGFBR1 TGFBR2

Gene list: Serine/threonine Protein Kinase Complex (GO:1902554)
